# UDP-glucose:glycoprotein glucosyltransferase activity

Organism: Candidozyma auris
Source: Gene Ontology annotations
Aspect: molecular function
Evidence codes: IEA electronic annotation

Catalysis of the addition of UDP-glucose on to asparagine-linked (N-linked) oligosaccharides of the form Man7-9GlcNAc2 on incorrectly folded glycoproteins.

Genes annotated directly (1):
- CJI97_000408: enables, IEA

Identifier: GO:0003980
Synonyms: UGGT activity
Parent terms: is a UDP-glucosyltransferase activity
